# ETOPOSIDE

Organism: Homo sapiens
Source: Enrichr library DGIdb Drug Targets 2024
Set type: protein targets of a drug or compound
Resource: https://dgidb.org/

Genes (51):
ABCC1 ABCC3 ACTR2 AFP ALK ATM BAX BCL2 BLMH BTF3P11 CHEK1 CYP1A2 CYP2C19 CYP2C9 CYP2D6 CYP3A4 DDIT3 DYNC2H1 E2F1 EIF4E FGFR1 GDF15 GMNN GSTM1 GSTT1
IGF2 ITGAL KLK3 MAPK1 MAPK3 MUC16 MYCN NCOA1 NCOA3 NQO1 NTRK3 PAPOLA PGP PLA2G1B PLA2G6 SF3B1 SLIT1 TGFB1 TNFSF13B TOP2A TOP2B TP53 TYMS TYMSOS UGT1A10
YAP1
